NKX61
Homo sapiens, ChEA3, ARCHS4 co-expression library

Content: the 300 genes whose expression follows the factor's most closely across public RNA-seq samples

Co-expressed genes (300):
PDX1, PCSK1, ERO1B, INS, MAFA, ABCC8, CASR, PTPRN, SLC30A8, PLCXD3, SCG3, GAD2, SCGN, CPE, G6PC2, SYT7, SYT13, GNAS, FOXA2, PAM, SCG5, KCNK16, HADH, NKX2-2, UCN3,
ELAPOR1, CHGB, ADCYAP1, INSM1, PCSK1N, TMOD1, TUSC3, PTPRN2, PCSK2, DNAJC12, ISL1, IAPP, VWA5B2, EN1, SCG2, NEUROD1, PFKFB2, FAM222A, PAX6, WNT4, CHGA, RAB3B, NPTX2, ENTPD3, RAP1GAP2,
PAPSS2, SIM1, MYO3A, BEX1, SYT4, SLC7A8, GLP1R, GCG, SEZ6L2, INS-IGF2, KCNK3, QPCT, TMEM200A, RFX6, STX1A, GCK, PARM1, FFAR1, NTN1, NR0B1, SLC7A2, TUBA1C, MNX1, ST18, RRAGD,
HEPACAM2, FAM167A, SOX2, ELAVL4, ENPP2, RPH3AL, TPD52, EN2, MXRA7, CXXC4, TMEM63C, CELF3, STMN2, CNTN4, TTR, HSP90AA1, HMGCLL1, SEC11C, PAK3, ACVR1C, NOL4, ARFGEF3, FXYD2, KLF2P2, PLAGL1,
RPL9, SSTR3, CFC1, RIMBP2, NEFM, RBP1, C2CD4A, BTBD3, PTCH1, PPP1R1A, SHISAL2B, WSCD2, RXRG, BEX2, ID4, CADPS, GPRIN1, DACH1, CACNA1H, PHOX2B, KLHL42, TUNAR, SDK1, TMEM59, XKR7,
KCNMB2, KIF3B, CD99, EDARADD, SSR4, SERTAD4BP, MEIS2, SUSD4, ZC2HC1A, IFT22, BEX5, ST8SIA3, NCAM1, MTUS2, BMP5, GLIS3, CACNA1D, CHST9, GNG4, TMSB10, POU3F4, CADM1, GAP43, LRP11, CFC1B,
ONECUT2, PNMA2, NBEAL1, RGMA, RAB3C, SLC2A13, SEZ6L, SYNGR4, GABRB3, TCP11X1, CYP2U1, NEFL, PPM1L, HES1, SURF4, C2CD4B, NEURL1, ENPP5, MAP6, FOXB1, ARMC10, NNAT, GC, TNFRSF21, FAM174B,
TMEM179, WFS1, PLEKHA6, NMNAT2, GCH1, KCNB2, CMTM8, BAIAP3, MTMR7, CHCHD3, MYO1D, NCALD, KCNA5, EIF5AP2, BEX4, ZNF462, PCDH17, ACLY, RTL5, BCL9, MYEF2, JUN, ASF1B, TMX4, DPP6,
SERINC1, TMEM178B, POU3F2, FZD3, HS6ST3, TTC8, MTATP8P2, ALS2, FEV, ATP9A, ROBO2, TMEM196, CDH22, SCARB2, MANEAL, TCP11X2, NHLH2, MLXIPL, AUTS2, DEUP1, IGDCC3, CRMP1, SPON1, ATP6V1G1, INA,
ARVCF, EPHB2, PSPN, FXYD6-FXYD2, DACH2, CELSR3, CACNA2D2, CHRNB2, GOLM2, RGS9, SLC16A12, MARCKSL1, STMN1, CYSTM1, MT-ATP8, EDN3, NPAS3, TMSB15B, CNTN1, ZNF503, ERICH5, CELF4, EPCAM, UNC13A, CNIH2,
DCLK2, SST, MAFB, KCNMA1, NAA20, PLCE1, ELAVL2, FMN2, VGF, CSRNP3, VANGL2, PEMT, PTPN3, TENM3, CDK5R2, KCNJ6, MTND4LP16, ZNF536, NTRK2, CABP7, PALS2, DMRTA2, CADM4, NEO1, ZKSCAN1,
SLC51A, ARG2, FNDC3A, B3GALT1, DDC, WDR1, RPL37A, TUBB2B, TMSB15A, SAMD5, TMEM132D, NDN, ABI2, RAI2, BACE1, IRX2, RUFY3, GSK3B, TMED6, NHP2P2, FGFBP3, LHX4, GNAO1, MARK1, PFN2
